lymphocyte differentiation (GO:0030098)
Homo sapiens, miEAA, GO Annotations indirect mature

microRNAs (4):
- hsa-miR-19a-3p
- hsa-miR-19b-3p
- hsa-miR-26b-5p
- hsa-miR-92a-3p
